Disease: proteosome-associated autoinflammatory syndrome 3
Species: Danio rerio
Database: Alliance of Genome Resources disease annotations
Description: An autosomal recessive syndrome with onset in early infancy. Affected individuals present with nodular dermatitis, recurrent fever, myositis, panniculitis-induced lipodystrophy, lymphadenopathy, and dysregulation of the immune response, particularly associated with abnormal type I interferon-induced gene expression patterns. (OMIM)
Identifier: DOID:0060916
Synonyms: PRAAS3; proteosome-associated autoinflammatory syndrome 3, digenic; PSMB4-RELATED CONDITION
Parent terms: is a autosomal recessive disease; is a proteasome-associated autoinflammatory syndrome; is a digenic disease
Evidence codes: IEA electronic annotation

Associated genes (1):
- psmb4 (proteasome 20S subunit beta 4): implicated via orthology, IEA based on PSMB4 (Hsa)
